Transcription factor: GTF2B (general transcription factor IIB)
Species: Homo sapiens
Database: ChEA3 tissue library, urinary
Content: genes co-expressed with the factor in samples of this tissue

Co-expressed genes (300):
RPF1, C2orf76, RDH14, ZC3H15, SVBP, BCAS2, SS18L2, SNRNP27, METTL5, PARL, GLRX2, THOC7, MEAF6, METTL18, PDCD10, OSBPL11, CISD2, TRMT10A, CHMP2B, ZCCHC10, RPIA, POLR3GL, ANAPC10, SELENOF, CNBP,
SF3B6, JAGN1, MRPS14, PIGC, DGUOK, RP11-80H18.3, LYAR, LSM6, COPS4, NUDT17, ASTE1, C1orf52, UQCRH, NFU1, NRBF2, TMCO1, TIFA, NDUFAF2, UNC50, RAB4A, NDUFB3, TRMT10C, PTRHD1, C1D, SUMO1,
PPID, H3-3A, ZMPSTE24, COMMD2, SNAPIN, SNX7, MIX23, KRCC1, TAF13, CEP15, ATG3, RPS13P2, ATP6V1E2, MRPL1, RPS13, NOAZFP, PDCL3, RWDD3, TMEM183A, PHOSPHO2, AP3S1, GAR1, HPF1, MBD4, CHAC2,
COX17, PSMA5, PPIH, TBCA, NDUFAB1, MRPS21, TIPRL, RABIF, MAIP1, WDR53, TRMT112, MED30, TPRKB, CACYBP, MANF, CIAO2A, TTC32, DRAM2, MTX2, GORAB, ARL13B, PITHD1, RPS27A, MRFAP1L1, RP11-175B9.3,
POLR2G, MED31, NCBP2AS2, NIF3L1, SMIM20, MED10, SRP72, AK6, FTH1P10, EEF1B2, DNAJC8, BLOC1S4, CWC22, PSMB1, HSPE1, SSB, NSL1, AP1AR, ZBTB49, RP11-20O24.4, ALG5, OST4, C1GALT1C1L, SNW1, POLE4,
DUSP12, MTIF2, MPHOSPH10, CRIPT, DPY30, ING2, NDUFAF4, DYNLL1, ATG4C, ACTL6A, CCDC59, PSMC1, MMADHC, C1orf50, LRRIQ3, PRMT9, RPS17P5, HMCES, DYNLT2B, TBPL1, ARPC3, DNAJB11, GLMN, RPL10AP6, RAB1A,
CALM2, LSM3, FAM89A, POMP, SUB1, ZNF670, ORMDL1, MYCBP, UQCC4, DNAJC25-GNG10, RP5-864K19.6, PFDN2, TIGD4, RBM45, ZFP69B, AZI2, ZCRB1, RBX1, DDX1, RGS10, TXNDC9, C1orf53, SNRPB2, CHRAC1, MTATP8P1,
RP11-203F10.6, DYNC1LI1, CMC1, SELENOK, CAPZA1, GGPS1, IFTAP, SNRPG, CENPS-CORT, PPIG, GGCT, RTRAF, ZFP69, COA6, PSMD14, ISY1, VPS72, PCGF1, SNX4, SELENOT, MRPL13, RPS24P8, FAIM, GNG5, DARS1,
SEC61B, RAB28, ARL6IP6, RNF113A, HINT1, OXSM, SAYSD1, RP11-341N2.5, DRG1, EIF5B, HMGB1P31, CHCHD4, MLF1, FTH1P3, GCA, KYAT3, COQ2, ARV1, LRRC39, NT5C3A, FCF1P2, STAMBP, PRPF38B, AL132640.1, BTF3,
PPP1R8, VDAC2, LRRC42, SARNP, PSMA3, MCEE, MAGEF1, ACP1, VMA22, DUSP11, RPA3, SLC25A38, CHIC2, RPL36AL, COMMD8, RBMXL1, ELOCP19, GON7, NXT1, RP5-1056L3.3, DPM1, MRPL47, HAT1, TMEM70, PSMA7,
CTD-2021K4.1, MRFAP1, SERP1, RP11-367G18.2, RHOA, PCMT1, LRRFIP1P1, CDKN2AIP, TMA16, BACC1, RPL26L1, SRP54, TRMT61B, TSEN15, C4orf33, RP4-657E11.10, RP11-452N17.1, EEF1E1, ATP5MC3, MED19, UBE2N, MAGOH, NIFK, NDUFS5, RBM34,
MORN2, AC021106.1, ARFIP1, ZNF35, PIGF, PDIK1L, BBS7, GTF2F2, PPP1R7, AC093142.2, PFDN4, PHF5A, NSMCE3, RP11-641D5.1, BRK1, SFT2D1, TXNDC12, ABRAXAS2, ATP5PB, FTH1P20, COMMD3, CNOT11, PDE6D, RP11-404E12.1, SNRPD2
